myofibrillar myopathy 4
Danio rerio, Alliance of Genome Resources disease annotations

A myofibrillar myopathy that has material basis in heterozygous mutation in the ZASP gene on chromosome 10.

Identifier: DOID:0080095
Synonyms: MARKESBERY-GRIGGS DISTAL MYOPATHY; MFM4; zaspopathy
Parent terms: is a autosomal dominant disease; is a myofibrillar myopathy
Evidence codes: IEA electronic annotation

Associated genes (5):
- ldb3b (LIM domain binding 3b): implicated via orthology, IEA based on LDB3 (Hsa)
- pdlim7 (PDZ and LIM domain 7): implicated via orthology, IEA based on Zasp52 (Dme)
- pdlim5b (PDZ and LIM domain 5b): implicated via orthology, IEA based on Zasp52 (Dme)
- pdlim5a (PDZ and LIM domain 5a): implicated via orthology, IEA based on Zasp52 (Dme)
- ldb3a (LIM domain binding 3a): implicated via orthology, IEA based on LDB3 (Hsa), Zasp52 (Dme)
